Organism: Pseudomonas aeruginosa PAO1
Source: Gene Ontology annotations
Aspect: molecular function
Evidence codes: IEA electronic annotation

Genes annotated directly (1):
- PA0962 (DNA-binding stress protein): enables, IEA

Further genes annotated to more specific terms (4):
PA2033, PA4880, bfrB, bfrA

GO term: oxidoreductase activity, acting on metal ions
Catalysis of an oxidation-reduction in which the oxidation state of metal ion is altered.
Identifier: GO:0016722
Parent terms: is a oxidoreductase activity
Child terms with annotated genes: oxidoreductase activity, acting on metal ions, NAD or NADP as acceptor (1); oxidoreductase activity, acting on metal ions, oxygen as acceptor (3)
